GOBP_ANTIGEN_PROCESSING_AND_PRESENTATION_OF_PEPTIDE_ANTIGEN_VIA_MHC_CLASS_IB
Mus musculus, MSigDB 2026.2.Mm, GO biological process

antigen processing and presentation of peptide antigen via MHC class Ib

Exact source: GO:0002428

Members (21):
H2-M3, H2-M10.1, H2-Q10, H2-M2, H2-Q6, H2-M9, H2-M11, B2m, H2-Q7, Raet1e, H2-T3, H2-K1, H2-M1, Azgp1, Tap2, H2-T23, H60c, H60b, Raet1d, H2-T24, H2-D1
